NTF3
Homo sapiens, Harmonizome dataset Guide to Pharmacology Protein Ligands of Receptors

neurotrophin 3. The protein encoded by this gene is a member of the neurotrophin family, that controls survival and differentiation of mammalian neurons. This protein is closely related to both nerve growth factor and brain-derived neurotrophic factor. It may be involved in the maintenance of the adult nervous system, and may affect development of neurons in the embryo when it is expressed in human placenta. NTF3-deficient mice generated by gene targeting display severe movement defects of the limbs. The mature peptide of this protein is identical in all mammals examined including human, pig, rat and mouse. [provided by RefSeq, Jul 2008] (NCBI Entrez Gene Database, 4908)

Link: http://www.guidetopharmacology.org/GRAC/LigandDisplayForward?ligandId=4908
Set type: ligand (protein)
Association: receptor-ligand (protein) associations by expert curation
Measurement: association by literature curation

Genes (2):
- NGFR (nerve growth factor receptor)
- NTRK3 (neurotrophic receptor tyrosine kinase 3)
